TG(20:1(11Z)/18:3(9Z,12Z,15Z)/22:6(4Z,7Z,10Z,13Z,16Z,19Z))
Homo sapiens, Harmonizome dataset HMDB Metabolites of Enzymes

Link: http://www.hmdb.ca/metabolites/HMDB50754
Set type: metabolite
Association: protein-metabolite associations by manual literature curation
Measurement: association by literature curation

Genes (34):
PNLIP, P4HB, APOE, LIPE, MOGAT2, CPT1A, PNPLA3, PNLIPRP1, APOA4, CETP, CES1, MGLL, APOC3, CD36, CPT2, LPL, APOA5, CEL, LIPG, PLB1, DGAT2, APOA1, LIPC, SLC27A1, DGAT1,
PNPLA4, LIPF, APOB, LIPA, MOGAT3, CPT1B, MTTP, PNLIPRP2, MOGAT1
